postsynaptic endosome
Homo sapiens, SynGO

GO term: GO:0098845

Annotated genes (4):
- ARC (activity regulated cytoskeleton associated protein): PMID 17088211 (cultneuron, confocal, overexpression)
- CLSTN1 (calsyntenin 1): PMID 24966372 (cultneuron, confocal, antibody)
- NSG1 (neuronal vesicle trafficking associated 1): PMID 12070131 (cultneuron, confocal, antibody)
- SH3GL3 (SH3 domain containing GRB2 like 3, endophilin A3): PMID 17088211 (cultneuron, confocal, overexpression)
